Disease: X-Linked immunodeficiency 74
Species: Drosophila melanogaster
Database: Alliance of Genome Resources disease annotations
Description: A T cell deficiency characterized by severe respiratory insufficiency in response to infection with the COVID19 coronavirus and impaired signaling through the TLR7 pathway that has material basis in hemizygous mutation in the TLR7 gene on chromosome Xp22.2.
Identifier: DOID:0112063
Synonyms: COVID19-related immunodeficiency-74, X-linked; IMD74; Immunodeficiency 74; Immunodeficiency 74, COVID19-related; respiratory insufficiency due to SARS-CoV-2 viral infection; TLR7 deficiency
Parent terms: is a X-linked recessive disease; is a COVID-19; is a T cell deficiency
Evidence codes: IEA electronic annotation

Associated genes (1):
- conv (convoluted): implicated via orthology, IEA based on TLR7 (Hsa)
